Organism: Homo sapiens
Source: Harmonizome dataset TISSUES Text-mining Tissue Protein Expression Evidence Scores
Set type: tissue
Association: protein-tissue associations from automated text-mining of biomedical literature
Measurement: association by text-mining

Genes (1858):
GFAP, SLC1A2, AQP4, GLUL, NES, SLC1A3, RBFOX3, AIF1, MBP, IL1B, S100B, GJA1, FGF2, TNF, BDNF, NGF, CNTF, GDNF, MTDH, APOE, MAP2, KCNJ10, DES, OLIG2, CASP3,
GALC, IL6, TAP1, ENO2, SYP, TH, CCL2, EDA, DCX, JUN, APP, NCAN, CRYAB, GRM5, SOD2, P2RX7, HMOX1, STAT3, AKT1, FGF1, FN1, TGFB1, MAPT, TNC, SRR,
CXCL10, PRNP, MMP9, PTGS2, MOG, FABP7, VIM, CNP, GJB6, PTPRZ1, FOS, MAG, PEA15, PANX1, OCLN, NCAM1, PC, GLS, NGFR, CHAT, PCNA, GLS2, SLC16A7, MMP2, TJP1,
NTF3, IGF1, CLDN5, ITGAM, CD68, SERPINE2, CREB1, CCL3, MAPK8, IL1A, CALB1, CA4, MAP4, HSPA4, ADNP, NFE2L2, ICAM1, MAOB, DNAH8, HGFAC, GJB1, VIP, TLR4, CA2, OLIG1,
RICTOR, BACE1, ADCYAP1, PSEN1, TLR3, BCAN, FGFR1, CAT, BAX, GRM1, PVALB, SLC6A1, GAP43, TSPO, DNTT, DAG1, DECR1, EIF2AK3, GLB1, ALB, DAO, TP53, SLC2A1, ALDH1L1, GJC2,
AGER, TUBG1, EGFR, EDN1, TF, SOX2, TAC1, NOTCH1, CCL5, SHH, SRC, NOS2, CD4, PROM1, CCR5, GRM2, CD44, P2RY2, ABCB1, TNFRSF1A, VEGFA, CXCL12, ASCL1, SOD1, TNR,
NPS, EDN3, EPHB3, STAT1, TGFB2, GJC3, CREB3L1, CLU, MAPK14, DNM2, GAD2, SLC17A7, GLUD1, NFKBIA, MLC1, EPHA4, ERVW-1, PARP1, CCR2, CSPG4, PLAT, LDLR, B3GAT1, SLC1A5, KNG1,
CX3CL1, BEAN1, SYN1, PTEN, PLA2G1B, GJD2, MBTPS1, NKX2-2, BMP4, SLC1A6, ACHE, GRIA4, PADI2, TRNAU1AP, HLA-B, NPC1, ADCY2, KCNJ16, PLP1, TIMP1, MTOR, PLA2G4A, JAK2, CDH2, CP,
CNR1, FTH1, SLC16A3, TAT, SLC16A4, EDNRB, THY1, NDUFB11, FTL, TNFSF10, CALM2, CALM3, SLC38A1, NEFH, CALM1, PDGFRA, INS, MECP2, ASPA, NDRG2, MAPK3, GRIA1, HEPACAM, SLC38A5, HIF1A,
MT3, PAX6, PENK, CKAP2, PPARG, TLR2, NOG, ESR1, CX3CR1, NRG1, CAV1, BCL2L1, ABCA1, GRIN2B, GCLC, IFNB1, MMP3, F2R, GAD1, CXCL1, EPOR, CARD17P, NOS3, GPX1, OSM,
AQP9, NF1, AQP1, HMGB1, NEFM, CTSD, CSF2, SDF4, THBS1, AADAT, HES5, AGT, CCND1, PHGDH, GLUD2, HDAC9, ITPR2, ERBB4, IRF1, BMP2, NTF4, SLC11A2, MRAP, LIFR, SLC7A11,
GSK3B, CXCR3, APOD, FASLG, CTSB, FGFR2, VCAM1, VCAN, DBI, DMD, PPP1R3C, PYGB, PYGL, PYGM, SOX1, GPX4, CCR3, GJB2, CNTFR, ADK, GPX5, RTN4R, NPPA, EDNRA, VAMP3,
CALB2, CHRNA4, MBTPS2, MARCHF7, IL10, EZR, TARDBP, NPY, CXCR4, BECN1, BYSL, CXCR2, SERPINE1, P2RY1, PLG, GRIK1, TIMP2, CYP2J2, GRM3, ATF3, RTN4, KAT5, TSC2, NT5E, PTPN11,
NR3C1, MAP1B, RNASEH2A, SYNM, METRN, PTPRD, TUBA1A, SLC8A1, CXCL2, CASP8, CALCA, P2RY6, GJC1, S1PR1, S100A6, FKTN, MXD4, TFRC, PHF1, PTPN12, RLBP1, PARK7, CD81, CCL13, GMFB,
AIFM1, P2RY14, FUT4, NPR1, CXCL9, PAX2, C5AR1, ABCC1, LGALS1, EPO, SST, CA13, CDK4, STIP1, P2RX4, CDK5, RAC3, GUCY2C, MDK, HRAS, GSTA4, RAC1, SLC6A6, IDO1, CST3,
FMR1, YWHAG, NFIX, CYSLTR2, TNFRSF1B, BCAT1, SLC16A1, KCNJ12, IFNA1, MAOA, CDC42, INA, TNFRSF12A, ADORA1, F8, FGFR3, SPARCL1, GSTA3, SLC1A1, GSTA2, SEBOX, NPC2, EGR1, PANX2, GSTA1,
LCN2, DIO2, ABAT, SLC4A4, VAMP2, SLC17A6, LGALS3, HK1, SLC22A3, CDKN1A, SLC13A3, CDKN2A, SLC29A1, NPPC, CLN6, PTN, L1CAM, GCLM, MYOC, CTSS, QPRT, TACR1, NTSR2, GAPDH, TRPV4,
SMAD3, SOCS3, HLA-E, TGFB3, KCNJ8, ABCC3, ID4, IL17A, IL1R1, NOS1, HTT, GRIN2A, S1PR5, TAPBP, ATF5, CEBPD, BCAT2, MRPS7, OXGR1, PLA2G10, ACTG1, CASP9, PDGFB, MMP12, NEUROD1,
SOX10, CCR1, ANXA5, JAG1, S100A4, CCL4, RD3, KEAP1, GOT2, NEFL, PLA2G2A, ATF6, ACTB, IL1RN, CCN2, SLC38A2, HMOX2, MYD88, TRPC1, GRM4, TNFRSF19, FEZ1, ZHX2, TGM2, MMP1,
NGB, VWF, CYP46A1, PTGES, VIPR1, BIRC5, ADM, FLT1, CAMK2G, SPP1, C3AR1, GNRH1, CSAD, XIAP, TRPV1, SLC8A2, PDYN, CNTN6, CIITA, RELN, ANGPT1, SMAD2, ABCC8, GPR17, CASP7,
EFNB2, RELA, LPA, NEUROG2, HSPD1, PTGDS, CD200, PTPN6, OPRM1, LRRC8B, CD46, GSR, LEP, CDK2, SDC3, PLD1, SERPINB1, GPER1, PICK1, UTRN, BAG3, MSN, GAMT, AQP5, NTS,
NEUROG1, IDH1, FOSL1, GPC1, GPR37L1, SNAP23, ATG5, IGFBP2, GLI1, NFAT5, PSMC6, PTGS1, PRDX6, DHRS9, EPHA3, HYOU1, ADAM10, LGI3, ESR2, ASIC1, RIGI, CD34, CXCL8, DLG4, RDX,
DDIT3, CRYBA1, NFIA, MME, GSS, ST8SIA2, NR1I2, S1PR3, SCN8A, ABCG1, ID2, BEST1, PHACTR4, HSPA8, IRF3, BEND3, CAMSAP1, PLAU, AQP3, VAX1, CD40, SOX9, NLRP1, MANF, LEPR,
HSPB2, CCL20, IDE, PTPRB, LAMB2, P2RY10, PXN, CLDN11, KCNA1, ENTPD2, CHST11, ABCD2, SLC1A7, CORT, DNMT3B, CCL4L2, HAS1, TRPC3, SLC29A2, ADAMTS3, MARCKS, ADAMTS4, CCL4L1, NRCAM, ERN1,
FPR2, ADRB2, EIF2B5, MYLK, MEGF10, EFNA3, ATF4, ENTPD1, HBEGF, IFIT1, IL4, FOSB, MAPK11, EPHB1, ABCG4, C1QTNF4, HSPA5, CPEB1, QKI, ATP10B, ELANE, CBS, H2AX, OGDH, OMG,
ADA, MARCO, FBP1, MGAM, HPSE, FGF9, ALPL, SEMA3A, TIMP3, BMP7, ACO2, ALPG, ALPP, COX8A, S100A13, NRP1, RAB31, GOT1, EIF2S1, ID3, RBPJ, PPARA, FAAH, CISH, PTPA,
TYRO3, ZBTB45, NFIC, ABCG2, EFNA5, S100A1, PSEN2, GRN, NRTN, IGF2, PLD2, KCNJ11, PARG, PNOC, ALOX5, ANXA7, POMGNT1, PSENEN, H3-3B, H3-3A, HMMR, LRP2, LAMP2, ACAN, GAL3ST1,
KCNK2, TJP2, ERBB3, SYT4, ID1, DNMT1, GRM8, ASS1, FLYWCH1, ATM, EMX1, NSF, NOTCH4, CD47, HDLBP, HAAO, NLGN1, TSC1, OPALIN, FOXJ1, COX4I1, ADAM17, PALLD, CLDND1, BCL2,
CDKN1B, MARK3, JAK1, HPGDS, RCAN1, COX4I2, H3-7, RTN4IP1, TRPA1, BDKRB1, C1QB, IL18, MET, CLN5, ENTPD5, F2RL1, PTPN3, RBL2, FLNA, PRF1, LTA, SLC40A1, IARS1, GLI4, CR1,
HSP90AA1, SLC6A4, HSF1, TERT, SDC2, SLC1A4, FZD2, ABCC4, CADM1, SLC6A8, GSN, FLOT1, MIF, TP53BP2, RHEB, SPARC, MAPK1, HSF2, LINGO1, PLA2G6, CSTB, NTN1, XYLT1, XBP1, EIF4G2,
SELENOS, BCHE, MSI1, CDNF, POU3F4, RBX1, G6PD, KLF4, MAP2K1, NTRK1, P2RX1, IL2, TNFAIP6, ENTPD4, RIOK2, REST, CNOT2, NOTCH2NLA, TLR1, SCN4B, KCNJ2, B3GALT4, LDHA, NOTCH2, FZD1,
SORT1, AVP, ASIC2, MXRA8, CD55, HSP90B1, ERBB2, CPE, CD86, SUCNR1, FUS, HBA2, CA1, RPS6KB1, RIOK1, MRC1, APLP2, APBB1, OCM2, VAC14, PNKP, CD9, NTSR1, GDF5, P2RX2,
IL17RC, SLC29A3, SLC17A9, OCM, PITX3, ACP3, ATP1B2, HBA1, SOCS2, JUND, SPOCK1, SLC29A4, CTF1, WDR83, ALDH1A1, VCL, IL6R, KCNK10, VEGFB, KIAA1549, POU4F1, IDH2, SNX25, NTRK2, FOLH1,
PFKM, FXYD7, C1R, EPHX2, XPNPEP1, SLC12A6, PSAP, LOX, PPIF, LRRFIP1, CXCR1, SMAD4, RIPK1, POMC, MAGI3, CRY2, ABCD1, IFITM3, BNIP3, NOTCH3, B4GALNT1, MT2A, CAV3, CYSLTR1, SLC16A2,
FFAR1, CD200R1, CLDN1, CRYZ, GRIA3, CASR, PTPRC, ODC1, ARSA, CAV2, FLT4, PTCD2, ACO1, ANXA1, OSMR, GCDH, BMI1, PTCH1, CD163, SLC38A7, PHACTR2, CAPN2, CHST15, HEXA, AATF,
ELOVL1, DDX11, CREBBP, NGEF, PLCG1, SCARB1, TYROBP, BCL2L11, GRIN2C, CXCL11, SH3KBP1, KYAT1, MMP11, NR2E1, IGF1R, CD59, HTR1A, DUOX1, CASP6, CYP2E1, TRPC4, C3, GPRC5B, PPP1R1B, KDM4C,
STK38L, PDSS1, SLC38A6, INSC, SAXO4, NQO1, RAB3A, CCDC86, PPARD, SMAD1, A4GALT, S100A9, ITGB1, SNCB, HLA-C, YWHAQ, KCNA6, TPCN2, EFNB1, CLDN3, SLC17A8, SYF2, B4GALT6, PNP, MEGF8,
RBM3, P2RX3, CA14, TRPV2, SLC9A9, ENDOG, KYNU, GRIK4, PLD6, MX1, RTKN, IL36B, MGMT, FSIP1, IGKV1-17, BDKRB2, MAP6, RPIA, HSPB1, VEGFC, ADORA3, PROS1, EEA1, ECE2, ELAVL3,
MC1R, FABP5, CLDN7, GRIA2, THBS4, LRRC4, KCNMA1, CEBPB, KCNC1, PSMC3IP, DPP7, AQP8, IL3, GMEB2, ISL1, APOA1, CLCN2, PRND, AR, STAT6, NANOG, EFNA2, PGF, TRAP1, AP5M1,
TPH1, CHSY1, EPHA7, EZH2, KMO, SHANK2, DLG1, ENDOD1, OPRK1, ARG1, MDM2, SQSTM1, KCNJ4, MAPK9, PLCB1, SPHK1, CALR, GAS2L1, RET, TICAM2, OGFR, TNFSF12, AHSG, PDK2, IL4R,
SLC18A3, NFATC3, S100A3, CHPF, LRRK2, CNTNAP1, LYZ, CHI3L1, DRD2, CSF1R, SCD5, DYRK1A, COMT, CDON, SCN3A, UBB, INCA1, KRAS, IGFBP1, PAK6, NLRP3, PARP3, ITPR3, EGLN3, ART3,
IL27, PRKDC, LAMA2, ANXA2, C1S, TGFBR1, FYN, CASKIN1, HSPA9, DDC, EN1, MYT1, NDRG4, HEXB, HLA-DRB1, ESAM, TGFBR2, TOP1, PFDN1, MIR21, DIABLO, CEP162, HGF, TP53TG5, YEATS4,
CDC25C, SRSF1, CHEK1, E2F4, SARS1, LGI1, FBXO17, ITGAV, MIR184, CDK1, CEP350, ZNF320, IL13, SEMA6B, ING4, CDK6, TGIF2LX, TNS1, RFX1, MIR145, PDCD4, CA9, GDF15, ATG7, TMEM14A,
TFPI2, PRKD2, TXLNA, CCNB1, GTF3C5, NDRG1, MCRIP2, LAMA4, HRH1, RSL1D1, MIR137, MIR221, CCNK, RECK, PIK3CA, MAGED4B, MAGED4, ADGRB1, PCDH18, CHI3L2, ST8SIA3, XRCC2, MGAT3, XRCC6, PITX1,
GPR132, PLK1, HPD, CUL9, CARD6, MUC5B, P2RY11, PPAN-P2RY11, BAD, APAF1, PDGFRB, BIRC3, AEBP1, FPR1, SMUG1, SPAG1, SEMA3B, PI15, FOCAD, MAP1LC3B, WNT2, RAD51, PLXNA1, ARF4, COL16A1,
SEC23IP, DAP3, SEMA3G, SP1, SFN, ULK1, GUCY1A1, CRK, BIRC2, BFAR, ARHGAP21, ST6GAL1, SC5D, CTSL, BCAR1, ST6GAL2, SKP2, WEE1, TACR3, RB1, SPOCK3, MIR222, TNFRSF10B, CDK7, COQ8A,
FURIN, EAPP, LIN54, RHBDD1, CXADR, GRP, ANKHD1, EFNA1, PCBP2, SETDB1, RAP2B, RAB1B, SAR1A, PLEKHA1, ARF3, BNIP3L, EFL1, TMEM183A, FHL3, PSMG1, BLZF1, ADAM23, DUSP11, DDX5, PARP2,
CCN1, IFIT2, EEF2K, GUCY1B1, ANGPT2, P2RY4, TNFRSF10C, PDGFA, BCL2L12, GFPT2, CORO1C, XRCC5, ATAD3A, CDK20, RAP1B, DNASE1L3, DUSP5, TCFL5, AKT2, CARD10, SIRPA, AKT3, ILK, IGFBP7, SEPHS1,
PLK2, MCL1, MIR10B, MT1E, IGHV3-30, MMP24, SSBP3, S1PR2, MIR17, NSMAF, SCN3B, GNA12, GADD45A, NTN4, COL18A1, COX6A1, ING1, LRIG3, KIF5B, PTBP1, KIF23, MX2, ETS1, DEDD, ULK3,
IL13RA2, RPS6, ITGA11, SMC4, HOXD10, GRB2, SIM2, SYNJ2, FNDC3B, ADARB2, FAP, USH2A, SLC26A11, TIGAR, FNTA, DOHH, PRKCH, NR2C2, NUCLEOLIN, NMB, IQGAP1, HIC1, SOX14, F3, NMBR,
INPPL1, MMP7, ESRRG, RASL10A, CD177, GRPR, TMSB10, LGALS8, PDE4DIP, NUMA1, ADAM28, ATF1, MMP21, TBXA2R, GABRA1, ERAP2, SPAST, LIG4, CHRM3, EIF4EBP1, PRMT1, ALK, GPR162, SCGB1D1, MMP28,
RNF138, KIF11, CDKN2B, RSU1, NDUFV2, HLA-G, RAD50, HMGCS1, TET3, SFRP4, IGFBP5, FSCN2, NT5C2, NF2, PDE4C, CCRL2, ARF6, TEN1, LHFPL5, FEN1, ADGRE2, SPANXD, FRMD5, CEMIP, EMC10,
PHLPP1, EPHA2, CDH1, PDE4A, ST8SIA1, KLF8, MMP14, CCND3, NEDD9, LRIG1, SEMA3D, ZSWIM5, CDK9, IGFBP3, HELZ, LRIG2, DHCR7, CXCL3, TNIP1, CYP4F22, ROS1, DCTN2, IFNL2, AGBL2, SLC7A4,
NOP53, NPC1L1, GYPC, STYK1, AXL, TUBG2, ITGB5, CD109, PLEK, CKB, CCN3, MED13, BRDT, HCN2, ENC1, IFNL1, PML, MARK4, BUB1, COL14A1, ADARB1, CAST, BUB1B, ADAM12, GNAS,
PSMB4, PSMD1, FDPS, MBD1, RHOB, TMPRSS5, HOXC11, GHRH, AKR7A2, SLC44A1, PPP6R1, MXI1, BBS1, UBE4A, MKNK2, MIR19A, TACC3, KANK2, AURKB, PDCD5, SMPD2, CH25H, AZU1, CDCA7L, CASP2,
HK2, PRMT2, ADGRG1, PHF3, NEU1, IFNL3, RASAL2, PIK3CB, MIR15B, ATP23, EPHA5, SAA4, WWOX, PBXIP1, MGAT5, PTK2B, NDUFA13, ERCC1, NOB1, ECT2, UNC5A, ASPM, STAG2, UPP1, CPT1C,
ADGRB3, IFNG, HNRNPK, METTL13, RNF2, MINPP1, HOXC6, SGPP2, DLL1, LAMP1, PPP1R13L, IFNA2, RGS2, TGS1, ADAR, ZEB1, ALKBH2, TK1, ALOX12, STK26, NTN3, INPP1, STAU2, NPAS3, LGI2,
PRKN, DYNC1LI1, DOCK9, NOX4, F11R, PTPN4, LIN7A, MAP3K2, ARPP19, ADGRB2, KDR, CD3D, MPG, CBX7, MIR130B, CARMIL1, PPP1R15A, RECQL, UGCG, ERRFI1, SEPTIN7, ARHGDIA, SUV39H1, B4GALT3, B4GALT2,
GCM1, SEMA3E, CACNA1A, VASN, HJURP, HMCN1, PPP1R3F, RRM1, WNK2, MELK, SCD, SHC3, VBP1, ABCB5, FADD, EPHB2, ERO1A, MIR95, ABL2, PLEKHF1, RAMP3, SLC44A2, LGI4, CALU, PMEPA1,
AGRP, PPP6R3, GPR183, PHYH, DCK, MYC, RAB13, MAGEC1, API5, GPR39, DDB2, CD74, SLC12A7, SAMD9, ICAM2, ETV4, NKD2, LYN, SH3GL2, SCNN1D, USP18, GPR15, DBH, FKBP14, PSMA5,
CUL5, RPL19, MMP19, FOXM1, STARD6, SCARB2, MIR10A, NAV3, SCO2, ADORA2B, CDH11, INPP4B, GEM, P2RY12, CD36, NELFB, CTPS2, MMP20, TYMP, CDKN2D, P4HA2, ELN, RAMP2, EEF2, TYK2,
AKR1A1, NUTM1, MRPL12, PRPS1L1, UPRT, KLKB1, RGS16, DGKZ, DNMT3A, PIK3R1, CBL, LPAR4, CSNK2A2, TXN, DOCK7, MCRS1, BAK1, PSMC1, RPL10, BLOC1S2, PFKFB3, TUB, AURKA, FAU, PCNT,
ADAM19, PLCB3, ROCK1P1, CCNE1, DNAJA1, ECHS1, CHST1, CTSA, SPINT1, PIK3C3, CACNG4, VAV3, DHFR, DKK1, UCK2, F10, DIRAS1, STAU1, RASD1, PCDH8, OXTR, NFKBIE, ZFX, PPIB, HSPA14,
DCTN1, AIRE, GNA15, CTSG, CCNT1, TFPI, GNA11, MMP25, MYL2, BIRC7, MALL, PRSS3, NACA3P, SUCLG2, FANCC, PDPN, ERCC5, TXNL1, MYBL2, TACR2, KLK6, TPGS2, RHBG, XPC, PIN1,
EP400, BOC, PPM1M, CADM3, CDK2AP1, SIN3B, RAPGEF3, CPN1, RAPGEF4, TYR, LAP3, ADAM9, FFAR4, MIR203A, NACA, PRDX3, FASTK, SULT1A4, SEPTIN3, CR2, ASH2L, FANCA, TIMP4, SCNN1G, DMBT1,
PDCL2, INPP5A, LIN9, GCSH, TRRAP, TCF12, SORL1, ZFY, IFT122, CD79A, TP53INP1, CA10, ARF5, PDE1A, RHCG, VAV2, PDE4B, TOP2B, MIRLET7D, RUVBL2, RFXANK, RGS3, KLK15, SCNN1A, CSNK2B,
GNS, TMEM132D, F5, FANCD2, HEXIM1, FOXO1, PTPRG, MTR, MORF4, ANKRD2, ST3GAL3, STC2, APOA2, ICA1, GUSB, SMC1A, IMPA1, APOC3, RARB, DAGLA, CNPY3, GHSR, CYP2C8, HDAC4, FSCN3,
NEO1, MIR25, LPAR2, CPA6, ENPEP, LRP5, LIX1, FGFR4, MIER1, RHAG, TFAP2B, ACOT7, BMF, CCNDBP1, SERPINA3, CYP4A11, NHERF1, SLC7A5, PDZD4, TPMT, LBP, PA2G4, SEMA3F, TNFSF8, NRXN3,
TFR2, CD58, MCM3, SAA2, CCND2, TCF7L1, LAMC1, VRK2, PPT1, LRP1B, PFKFB2, MT1F, AURKC, HPGD, MCM8, ACD, LINS1, NKD1, TIAM1, LSP1, CCNH, GRIN3B, DDX21, RAP1A, RAN,
SPATA21, INPP5D, MPIG6B, LRPAP1, HIPK3, CUL4A, MIR214, DEK, MIR223, AKAP13, MIR27B, ADAM22, FZD9, HNRNPC, MTA2, DLAT, E2F3, IL1RAP, PIKFYVE, UGP2, CHKA, CBR3, KHSRP, AASDHPPT, STAT5B,
DLD, PTBP2, INSM1, FER, IGFBP4, SERPIND1, ARF1, CIDEB, RALA, EEF1A1, FOXQ1, PLAUR, ADCY8, KLHL2, CPB1, CCR8, MST1R, NME3, NME4, HEATR6, DAAM1, MEN1, MIR185, CYP2A6, EDN2,
FABP4, HBP1, NCSTN, IL33R, KCNH3, FERMT2, SLC31A1, SRGN, PTPRJ, EFNB3, FCN3, BUB3, ZFP36, DNMT3L, ARHGAP31, CYP27B1, YY1, SRSF5, AMOT, HTR1B, PLXNA4, CYTH1, DCN, NUP107, MT1A,
PIDD1, GTF2I, HDAC8, MAPKAPK2, SLC16A8, IRF9, ABCC2, LOXL2, AHNAK, UTS2, CILK1, FCN2, DLK1, XRN1, DOCK1, MAPKAP1, MT1X, SLC46A1, CIP2A, PKD1, GNAQ, GLO1, RMDN3, GPNMB, PI3,
MASP1, EIF3M, PKD1P6, NFKBIB, OXA1L, CSNK2A1, USF2, FGD1, ESM1, USP2, GML, NHS, FERMT1, SP100, LGALS7, CAPRIN1, HIF1AN, PCDHGA10, RNASE3, MXD1, MSI2, TNFRSF10A, AKR1C3, ITGA3, AICDA,
MAP2K3, REL, S100A11, EIF3A, SPTLC2, GSTP1, MMP16, PHLPP2

Gene set: astrocyte
A star-shaped cell, especially a neuroglial cell of nervous tissue. (BRENDA Tissue and Enzyme Source Ontology, BTO_0000099)
